# PMC7251796-INI887411 Supplementary material2.xls-DEGs Of GSE64457-up-regulated Genes

Organism: Homo sapiens
Source: Enrichr library Rummagene signatures
Set type: gene sets mined from supplementary tables of open-access papers
Resource: https://rummagene.com/

Labelled up (352):
ACER3, ACVR1B, ADAM9, AGA, AGFG1, AIM2, AKR1C1, AKR1C2, AKR1C3, AKR1C4, ALPL, AMPH, ANKRD28, ANKRD55, ANXA1, ANXA2, ANXA2P2, ANXA3, APP, ARG1, ARHGAP24, ARID5B, ARMCX6, ASPH, ATP11B,
ATP13A3, ATP1B3, ATP5MJ, ATP6V1C1, ATP9A, B4GALT4, BATF, BCAT1, BHLHE40, C3AR1, CA4, CAPG, CARD6, CAST, CCDC71L, CD163, CD177, CD24, CD44, CD48, CD99L2, CDK5RAP2, CDKN2C, CEBPA, CHCHD7,
CHPT1, CPNE5, CPT1A, CR1, CR1L, CSGALNACT2, CST7, CTSB, CTSH, CXCL1, CXCL2, CXCL3, CYP1B1, CYYR1, DAAM2, DACH1, DDAH2, DDIAS, DIAPH2, DLC1, DMAC1, DNAAF1, DNASE1L1, DPH5, DSC2,
E2F2, ECHDC3, EDN1, EGR1, EIF3M, ELMO2, EMB, EMILIN2, ENO1, EPAS1, EPCAM, ERAP1, ERLIN2, ESD, ETS2, EXOSC4, EXT1, F5, FAF1, FAM110B, FAM89A, FASTKD3, FBXO9, FCER1G, FCRL1,
FCRL2, FERMT2, FKBP5, FLT3, FNIP2, FOLR2, FOLR3, FOXC1, FOXQ1, FUT4, GADD45A, GALNT14, GAPDH, GAS7, GCH1, GIMAP1, GJB6, GPAT4, GPI, GPR84, GRB10, GRPEL1, GTF3A, GXYLT2, GYG1,
H2AC4, H2AC8, H3C13, H3C14, H3C15, H3C2, H6PD, HDDC3, HES1, HGF, HK3, HLTF, HMGB3, HP, HPGD, HPR, HS3ST3B1, HSD17B4, IARS2, IDNK, IER3, IGFBP7, IL15, IL15RA, IL18R1,
IL18RAP, IL1R2, IL33R, IL6ST, IRAK3, ITGA7, ITGB3BP, ITPRIPL2, JUN, KCTD11, KIAA0930, KLF10, KLF9, KLHL6, LAIR1, LAIR2, LAPTM4B, LARP1, LDHA, LDLR, LGALS1, LGALS3, LHX4, LILRA5, LNPK,
LONRF3, LTA4H, MACIR, MAFB, MAOA, MAP2K6, MAP3K20, MAPK14, MAPK6, MAST4, MCEMP1, MEF2A, METTL9, MFF, MFN2, MFSD11, MGST1, MMP8, MMP9, MOB3C, MOCS1, MPP7, MS4A6A, MS4A6E, MSL3,
MSMO1, MTHFD2, MTRR, MYL12A, MYL12B, MYO10, NAIP, NDUFS5, NET1, NETO2, NFKBIA, NFKBIZ, NHLRC3, NLRC4, NMRK1, NQO2, NR2E1, NR4A3, NSMCE4A, NSUN6, NSUN7, NUDT19, OLAH, ORM1, ORM2,
PAG1, PAM, PCMT1, PCOLCE2, PDE4D, PDGFC, PECR, PFKFB2, PFKFB3, PFKP, PGLYRP1, PGS1, PHACTR2, PHLDA1, PIAS2, PKM, PLAC8, PLD6, PLEKHG1, PLIN2, PLP2, PNMA1, POLE4, POLR2L, POR,
PPA2, PRKCE, PRMT5, PRNP, PRUNE2, PTGER2, PTGR1, PTX3, PUDP, PXK, PXYLP1, QSOX1, RAB20, RAB32, RABGEF1, RAP1GDS1, RHOH, RHOU, RNF10, RNF146, RNF7, ROGDI, RPH3A, S1PR1, SAMSN1,
SAP30, SCPEP1, SDHAF3, SDHC, SEL1L3, SELENOH, SEMA4C, SERPINB1, SERPINB8, SETD7, SFXN1, SGMS2, SGSH, SIRAL1, SIRT5, SLC1A3, SLC1A4, SLC25A12, SLC25A40, SLC26A11, SLC26A8, SLC2A1, SLC2A14, SLC2A3, SLC30A1,
SLC30A6, SLC36A4, SLC39A8, SMARCD3, SMPDL3A, SNX3, SPATA6, SPC24, SPIRE1, SPTBN1, SPTLC2, SPTSSA, ST6GALNAC3, STIMATE, STING1, STOM, SUSD1, SUSD3, SYN2, SYNE1, TBC1D8, TDRD9, TLK1, TLR5, TMED8,
TMEM119, TMEM169, TNFAIP3, TNIP1, TPK1, TPST1, TPST2, TRIM37, TRPS1, TSPO, TULP2, TYW5, UBE2F, UBE2J1, UGCG, UPP1, VNN1, VWA5A, VWA8, WDSUB1, YWHAH, ZDHHC19, ZDHHC20, ZEB2, ZNF366,
ZNF608, ZYX

Study: PMC7251796, GSE64457
